Organism: Homo sapiens
Source: ChEA3, ARCHS4 co-expression library
Content: the 300 genes whose expression follows the factor's most closely across public RNA-seq samples

Co-expressed genes (300):
TSPY11P, TSPY13P, TEX13D, RBMY1J, MTND5P20, DNAJA3, ZNF808, U2AF2, HDGF, NFE2L1, NACC1, CSPG4P12, GANAB, TRAF7, NELFB, ZNF611, GNB1, BAG6, CDC42BPB, MGAT4B, RAD23B, EIF4G1, CENPB, ZNF713, PRPF19,
PRRC2A, AKT1, DVL1, HDLBP, CAPNS1, FAM221A, EIF5P2, STMND1, INPPL1, ATXN7L3, ARF3, ZNF382, TRIM28, TAOK2, PRKCSH, FOXL2NB, LRRC59, UPF1, MINK1, TCF23, RAB1B, ZNF774, P4HB, HNRNPL, PTPA,
OLA1P3, MOGS, ETNK1, INTS1, VARS1, SZRD1, NOP9, ZNF568, TMC2, ZNF791, CA5A, ZBTB6, OR7D2, SPATA6L, SCRIB, USP5, BLTP2, CCDC38, ACTN4, ZNF674, NUGGC, ZC3H7B, APH1A, CNOT12, HNRNPUL1,
ZNF429, ZNF273, NPFFR1, ZBTB8B, CLUH, GABPB2, HELB, DNAJC5, NDST1, ZNF8, H3-3B, KIF1C, AMD1P4, ANKRD52, MLEC, MYO1C, TMEM68, CHMP4B, YKT6, OR7E149P, ZDHHC15, EEF2, ZNF793, AP4S1, SDF4,
PLCB3, ZNF665, SCAF1, ZBTB3, ADGRD2, ZNF891, PKM, HCAR1, MRPS17P1, LHFPL5, SLC39A7, FAM9B, PRKACA, MAZ, DAB2IP, LSM14B, MORN3, TKT, CARM1, FLII, FBXL19, HNRNPUL2-BSCL2, YBX1, AP1S1, GTF2IRD2,
UBE2M, SMG5, SSBP2, ZNF969P, ATN1, LASP1, ATP1A1, BTBD2, IAH1, RGPD5, ZNF850, POU5F2, SND1, DAZAP1, GIPC1, SNRNP70, LMNB2, ZNF684, PKD1L2, AKT1S1, LZTS2, SBF1, FAM76B, TMEM266, EIF3B,
RAB35, SLC4A2, PCDHA4, MLLT1, SLFN12L, KMT2E, CCDC90B, PLXNB2, GCN1, TSLIG3C, NUCB1, GPR107, ERF, ABL1, NIBAN2, ZNF598, TMEM259, CAPN1, PCBD2, ADAM15, BSG, ZNF101, PCDH11X, SEC61A1, OTUD6A,
HIRA, TYW5, KIF6, INF2, NOMO2, CIC, ATAD3A, OR4A14P, UBE2Q2P2, GRINA, PES1, GUSBP2, PRR19, MTA1, MYH9, REPIN1, PSMD3, HNRNPAB, SLC27A4, ATP1A4, TM2D3, CALR, CATSPERG, MFN2, ARHGDIA,
ACIN1, HNRNPUL2, FAM120A, KDM5C, AP3D1, TCAF2, RRBP1, WDR1, METTL6, APP, FAM168B, SMARCD2, PBX2, EPC1, TRIM73, ACTN1, P2RX5-TAX1BP3, GPR82, GLYR1, IRAK1, STARD6, PPP1R9B, CSNK1G2, BCAS4, ZNF675,
PPP5D1P, ZNF490, PPP6R1, MTFMT, LDHBP1, KIR3DX1, TMEM236, SREBF2, PCNX3, PPP1R14B, NXNL2, IZUMO2, UBQLN4, CEP170B, NEURL4, PDS5B, CA5B, CRTAP, STRN4, MPRIP, TIPIN, PRR12, ZNF426, AGO3, DYNLL2,
CFAP74, GSK3A, LAMP1, MAP2K2, CNBD2, EFCAB6, SLC12A4, TRAPPC2, ASPA, BCAR1, GIT1, EIF5A, SSRP1, TMEM105, CANT1, ZNF512B, ZNF664, ING3, KPNB1, SBNO1, MED21, FAM227A, THAP6, GTF3C1, NCLN,
RPS6KA4, KCTD19, B4GALT2, AHCY, TPD52L2, IPO7, CRYZL1, CERS2, ACBD7, PPP1R12C, CORO1B, NCOR2, MRLN, PDCD6IPP2, ZNF787, CATIP, RPL12, PNPLA6, CEACAM22P, GNB2, PSMA3, BCL9L, ZNF431, PDAP1, ISY1-RAB43

Transcription factor: ZNF136 (zinc finger protein 136)
